Organism: Homo sapiens
Source: singleCellBase
Tissue: Lung

Markers, PMID 29988129 (2):
- CXCL13 (C-X-C motif chemokine ligand 13)
- ICA1 (islet cell autoantigen 1)

Markers, PMID 32479746 (1):
CCR7

Markers, PMID 32580738 (2):
GZMB CD4

Cell type: CD4 T cells, Lung
Subtypes: T-CELL 9; Naive CD4 T cells; CD4+ CTLs
Papers: Phenotype molding of stromal cells in the lung tumor microenvironment | Host-Viral Infection Maps Reveal Signatures of Severe COVID-19 Patients | Single-cell transcriptome and antigen-immunoglobin analysis reveals the diversity of B cells in non-small cell lung cancer
